Gene list: Chilblain Lupus 1
Species: Homo sapiens
Database: Harmonizome dataset DisGeNET Gene-Disease Associations
Link: https://www.disgenet.org/browser/0/1/0/C0024145
Set type: disease
Association: gene-disease associations curated from genetic association studies
Measurement: genetic association by data aggregation from genome-wide association and other genetic association studies

Genes (7):
STING1 JAK1 SAMHD1 ATRIP EXO1 TREX1 GZMA
